Disease: Fanconi renotubular syndrome 4
Species: Caenorhabditis elegans
Database: Alliance of Genome Resources disease annotations
Description: A Fanconi syndrome that has material basis in heterozygous mutation in the HNF4A gene on chromosome 20q13.
Identifier: DOID:0080760
Synonyms: Fanconi Renotubular Syndrome 4 with Maturity-Onset Diabetes of the Young; FRTS4; FRTS4 with MOD; FRTS4 with MODY
Parent terms: is a maturity-onset diabetes of the young; is a autosomal dominant disease; is a Fanconi syndrome
Evidence codes: IEA electronic annotation

Associated genes (4):
- nhr-35 (Nuclear hormone receptor family member nhr-35): implicated via orthology, IEA based on HNF4A (Hsa)
- nhr-49 (NR LBD domain-containing protein;Nuclear hormone receptor family member nhr-49): implicated via orthology, IEA based on HNF4A (Hsa)
- nhr-64 (Nuclear hormone receptor family member nhr-64): implicated via orthology, IEA based on HNF4A (Hsa)
- nhr-69 (Nuclear hormone receptor family member nhr-69): implicated via orthology, IEA based on HNF4A (Hsa)
